Organism: Mus musculus
Source: miEAA, NPInter precursor

microRNAs (1):
mmu-mir-455

microRNA set: NONMMUG042646
